Set: pituitary carcinoma
Species: Homo sapiens
Database: Harmonizome dataset DISEASES Text-mining Gene-Disease Association Evidence Scores
Set type: disease
Association: gene-disease associations from automated text-mining of biomedical literature
Measurement: association by text-mining

Genes (31):
- POMC (proopiomelanocortin)
- PRL (prolactin)
- RERG (RAS like estrogen regulated growth inhibitor)
- TLE4 (TLE family member 4, transcriptional corepressor)
- GUK1 (guanylate kinase 1)
- MGMT (O-6-methylguanine-DNA methyltransferase)
- POU1F1 (POU class 1 homeobox 1)
- PGK1 (phosphoglycerate kinase 1)
- FDX1 (ferredoxin 1)
- CRABP1 (cellular retinoic acid binding protein 1)
- TP53 (tumor protein p53)
- TXNRD2 (thioredoxin reductase 2)
- MEN1 (menin 1)
- IMMT (inner membrane mitochondrial protein)
- HGS (hepatocyte growth factor-regulated tyrosine kinase substrate)
- SST (somatostatin)
- PTTG1 (PTTG1 regulator of sister chromatid separation, securin)
- PCNA (proliferating cell nuclear antigen)
- ASCL1 (achaete-scute family bHLH transcription factor 1)
- IFNA21 (interferon alpha 21)
- CRH (corticotropin releasing hormone)
- IFNA17 (interferon alpha 17)
- DNMT3B (DNA methyltransferase 3 beta)
- IGF1 (insulin like growth factor 1)
- CHGA (chromogranin A)
- EPCAM (epithelial cell adhesion molecule)
- SYP (synaptophysin)
- MSH6 (mutS homolog 6)
- TRH (thyrotropin releasing hormone)
- MIB1 (MIB E3 ubiquitin protein ligase 1)
- GNAS (GNAS complex locus)
